microRNA set: mitochondrial fusion (GO:0008053)
Species: Rattus norvegicus
Database: miEAA, GO Annotations indirect mature

microRNAs (3):
- rno-miR-106b-5p
- rno-miR-29a-3p
- rno-miR-29c-3p
